Compound: BIBN-140
Species: Homo sapiens
Database: Probes & Drugs

Targets (5):
- CHRM1 (cholinergic receptor muscarinic 1): cellular pActivity 6.5
- CHRM2 (cholinergic receptor muscarinic 2): cellular pActivity 8.1
- CHRM3 (cholinergic receptor muscarinic 3): cellular pActivity 6.4
- CHRM4 (cholinergic receptor muscarinic 4): cellular pActivity 7.3
- CHRM5 (cholinergic receptor muscarinic 5): cellular pActivity 6.5
